Gene list: MP:0005292 improved glucose tolerance
Species: Mus musculus
Database: Enrichr library MGI Mammalian Phenotype 2017
Set type: genes associated with a phenotype

Genes (177):
Loricrin, Abcc9, Acot13, Actb, Adipor2, Adra2a, Afap1l2, Ahnak, Ahsg, Akap5, Akt1, Angptl2, Arhgap24, Arhgef15, Dok1, Atf4, Bcat2, Bmp10, Brd2, C1qtnf5, Cacna1b, Camkk2, Cbl, CCL13, Cdc20,
Cers6, Ces1g, Chrm3, Cidec, Cnot3, Col1a1, Cox4i2, Crbn, Crebbp, Crispld2, Csmd1, Cxcl14, Cxcr2, Cyp17a1, Cyp27a1, Dact3, Dagla, Depdc5, Dgat1, Dspp, Elovl6, Emc10, Epm2a, Epm2aip1, F2rl1,
Fabp5, Fads1, Fgf23, Foxo6, Fstl3, Fto, G0s2, Gast, Gatm, Gcg, Gcgr, Gdf3, Ghrl, Gnao1, Gnas, Gpat3, Gpr21, Gprc5b, Grb14, Gsk3a, Hsd11b1, Iapp, Il10rb, Inpp5k, Inppl1,
Irx3, Kcnb1, Kl, Klf15, Lama5, Laptm4a, Lepr, Lrp6, Lrrc15, Lrrn3, Macrod2, Mapk13, Mapk8, Mark2, Mark3, Mbd5, Mgll, Mir184, Mogat2, Mstn, Ncoa3, Nfil3, Nos2, Nos3, Notch3,
Npy6r, Nsun2, Oprm1, Pacsin2, Pask, Pcsk2, Pdk4, Peli1, Pgr, Phox2a, Pik3r1, Pkd2l2, Pkn3, Pla2g1b, Pnmt, Popdc1, Ppara, Pparg, Ppargc1a, Ppm1l, Ppp1r3b, Prkar2b, Prkcd, Prpf18, Ptpn1,
Ptpn11, Rapgef3, Rapsn, Rcan2, REG1A, Retn, Retnlb, Rnf10, Rock2, Scd1, Scn3a, Scn4a, Scube3, Sdc3, Semg1, Septin5, Sertad2, Sgms2, Spp1, Sik1, Sik3, Slc13a5, Slc25a4, Slc27a5, Slc29a1,
Slc5a1, Slc5a2, Slitrk1, Snap25, Socs3, Socs7, Sorbs1, Spice1, Sprr1b, Sra1, Sst, Sstr4, St3gal5, Stra6, Tcf7l2, Tgfb1, Tgfb1i1, Tlr2, Tlr4, Trim29, Tuft1, Txnip, Ucn3, Ucp3, Ush1c,
Wdr13, Zbtb20
